GO term: regulation of bile acid biosynthetic process
Species: Mus musculus
Database: Gene Ontology annotations
Description: Any process that modulates the frequency, rate or extent of the chemical reactions and pathways resulting in the formation of bile acids.
Identifier: GO:0070857
Synonyms: regulation of bile acid anabolism; regulation of bile acid biosynthesis; regulation of bile acid formation; regulation of bile acid synthesis
Parent terms: is a regulation of ketone metabolic process; is a regulation of steroid biosynthetic process; is a regulation of small molecule metabolic process
Regulates: regulates bile acid biosynthetic process
Child terms with annotated genes: negative regulation of bile acid biosynthetic process (3); positive regulation of bile acid biosynthetic process (4)
Aspect: biological process
Evidence codes: IBA biological aspect of ancestor; IEA electronic annotation; IMP mutant phenotype; ISO sequence orthology; ISS sequence or structural similarity

Genes annotated directly (7):
- Ces1a (carboxylesterase 1A): involved in, ISO
- Ces1g (carboxylesterase 1G): involved in, ISS
- Cyp7a1 (cytochrome P450, family 7, subfamily a, polypeptide 1): involved in, ISS; ISO; IEA
- Sirt1 (sirtuin 1): involved in, IMP PMID:20375098
- Ces1f (carboxylesterase 1F): involved in, ISO
- Fgfr4 (fibroblast growth factor receptor 4): involved in, IMP PMID:10809780; IBA; IEA; ISO
- Ces1e (carboxylesterase 1E): involved in, ISO

Further genes annotated to more specific terms (6):
- Fgf15 (fibroblast growth factor 15)
- Malrd1 (MAM and LDL receptor class A domain containing 1)
- Nr1d1 (nuclear receptor subfamily 1, group D, member 1)
- Prox1 (prospero homeobox 1)
- Star (steroidogenic acute regulatory protein)
- Stard4 (StAR related lipid transfer domain containing 4)
